Kinase: MTOR (mechanistic target of rapamycin kinase)
Organism: Homo sapiens
Source: KEA3, prePPI library
Content: binding partners predicted by PrePPI

Interacting proteins (2553):
AAAS, AADAC, AAK1, AARS1, AARS2, AARSD1, AASDH, ABCC5, ABCD1, ABCF1, ABCG1, ABHD4, ABHD5, ABI1, ABI2, ABI3, ABITRAM, ABL1, ABL2, ABR, ABRA, ACAA1, ACACA, ACACB, ACADM,
ACADS, ACADVL, ACAP1, ACAP2, ACLY, ACO2, ACOT7, ACOT8, ACOX1, ACOX2, ACOX3, ACOXL, ACP5, ACSL1, ACSL3, ACSL5, ACSL6, ACTN2, ACTN4, ACTR3, ACTR3B, ACTR3C, ACVR1, ACVR1B, ACVR2A,
ACVRL1, ADAM10, ADAM9, ADAP2, ADCY9, ADD1, ADD2, ADIPOQ, ADIPOR2, ADK, ADNP, ADORA1, ADORA2A, ADRA1A, ADRA1B, ADRA2A, ADRB2, ADRB3, ADRM1, ADSL, AFF4, AFG2A, AFG3L2, AGAP1, AGAP3,
AGAP4, AGAP5, AGAP6, AGAP7P, AGFG1, AGFG2, AGGF1, AGK, AGL, AGO1, AGO2, AGO3, AGO4, AGRN, AGTR1, AGTR2, AHCTF1, AIDA, AIF1, AIMP1, AIPL1, AJUBA, AKAP1, AKAP13, AKAP7,
AKT1, AKT1S1, AKT2, AKT3, AKTIP, ALB, ALDH2, ALDOB, ALG1, ALG12, ALG13, ALG5, ALMS1, ALPL, ALS2, AMBRA1, AMFR, AMHR2, AMOT, ANAPC1, ANAPC2, ANAPC4, ANAPC5, ANAPC7, ANG,
ANGPT1, ANGPT2, ANGPTL3, ANLN, ANXA2, AP2A1, AP2A2, AP2B1, AP2M1, AP3S1, APAF1, APBB1, APBB2, APBB3, APC, APLP1, APMAP, APOA1, APOA2, APOA4, APOA5, APOC2, APOC3, APOE, APOM,
APP, APPL1, APTX, ARAP1, ARAP2, ARAP3, ARCN1, ARF6, ARFGAP1, ARFGAP2, ARFGEF1, ARFGEF2, ARFIP2, ARHGAP17, ARHGAP26, ARHGAP27, ARHGAP6, ARHGEF1, ARHGEF10, ARHGEF10L, ARHGEF11, ARHGEF12, ARHGEF15, ARHGEF16, ARHGEF17,
ARHGEF18, ARHGEF19, ARHGEF2, ARHGEF26, ARHGEF28, ARHGEF3, ARHGEF33, ARHGEF37, ARHGEF38, ARHGEF39, ARHGEF4, ARHGEF40, ARHGEF5, ARHGEF6, ARHGEF7, ARHGEF9, ARID1A, ARIH1, ARIH2, ARL6, ARNT, ARPC1A, ARPC1B, ARPC2, ARPC3,
ARPC4, ARPC5, ARPC5L, ARSA, ARSB, ARX, ASAP1, ASAP2, ASAP3, ASF1A, ASF1B, ASH2L, ASNS, ASPM, ASS1, ATE1, ATF1, ATF7IP, ATG10, ATG101, ATG12, ATG13, ATG14, ATG16L1, ATG16L2,
ATG3, ATG4A, ATG4B, ATG4C, ATG4D, ATG5, ATG7, ATG9A, ATG9B, ATIC, ATM, ATP10A, ATP10D, ATP11A, ATP11B, ATP11C, ATP13A1, ATP13A2, ATP1A1, ATP1B3, ATP2A2, ATP2B2, ATP2C1, ATP2C2, ATP4B,
ATP5F1A, ATP5F1B, ATP5F1D, ATP5PO, ATP6V0A1, ATP6V0A2, ATP6V0A4, ATP6V0C, ATP6V1A, ATP6V1C1, ATP6V1D, ATP6V1E1, ATP7A, ATP8B1, ATP8B2, ATP8B3, ATP8B4, ATP9A, ATP9B, ATPAF2, ATR, ATXN1, ATXN2, AURKA, AURKB,
AURKC, AVIL, AVP, AXIN1, AXIN2, AXL, AZIN2, B3GALT1, B3GALT6, B3GAT2, B3GAT3, B3GNT8, B4GALNT1, B4GALT1, B4GAT1, BABAM1, BABAM2, BAG5, BAG6, BAIAP2, BAIAP2L1, BAIAP2L2, BAP1, BARHL2, BAZ1B,
BBS1, BBS2, BBS4, BBS7, BCAR1, BCAT2, BCHE, BCKDHB, BCL2, BCL2L1, BCL2L13, BCL6, BCL9L, BCR, BCS1L, BDKRB2, BECN1, BECN2, BHMT, BIN3, BIRC2, BIRC6, BIRC7, BLM, BMAL1,
BMP10, BMP2, BMP4, BMPR1A, BMPR2, BMS1, BOLL, BRAF, BRAP, BRCA1, BRCA2, BRD2, BRD7, BRF1, BRPF1, BRS3, BSG, BTK, BTRC, BUB1, BUB1B, BUB3, C2CD3, C5, C7orf25,
CA14, CAB39, CAB39L, CACNA1F, CAD, CALCRL, CALD1, CAMK2B, CAMK2D, CAMKK2, CAMSAP3, CAND1, CAP1, CAP2, CAPG, CAPRIN2, CAPZA1, CAPZA2, CAPZA3, CAPZB, CARD11, CARS1, CARTPT, CASC3, CASP10,
CASP3, CASP6, CASP8, CASP8AP2, CATSPER1, CATSPER3, CAV1, CAV2, CBL, CBLB, CBLC, CBLL1, CC2D1A, CCDC85B, CCDC88A, CCK, CCKAR, CCKBR, CCL11, CCL2, CCL24, CCL26, CCNA2, CCNB1, CCND2,
CCNE1, CCNE2, CCNF, CCNG1, CCNK, CCNY, CCR4, CCT3, CCT4, CCT6B, CCT8, CD244, CD274, CD276, CD28, CD2AP, CD2BP2, CD44, CD74, CD81, CDA, CDC123, CDC14B, CDC20, CDC20B,
CDC23, CDC27, CDC37, CDC42, CDC42BPA, CDC42BPB, CDC42BPG, CDC42EP1, CDC42EP4, CDC42EP5, CDC6, CDC7, CDC73, CDH13, CDH2, CDH4, CDHR2, CDK1, CDK11A, CDK12, CDK13, CDK4, CDK5, CDK6, CDK9,
CDKL5, CDKN1A, CDKN2B, CDO1, CEL, CELF1, CELF4, CENPE, CEP43, CEP57, CEP76, CERCAM, CERK, CFL1, CFLAR, CFP, CGRRF1, CHAF1B, CHD2, CHD8, CHEK1, CHERP, CHIA, CHMP1A, CHRFAM7A,
CHRM2, CHRM5, CHRNA3, CHST10, CHST15, CHST3, CHSY1, CHUK, CIAO1, CIDEA, CIRBP, CISD1, CISD2, CISH, CKAP5, CKS1B, CLASP1, CLASP2, CLCF1, CLIC4, CLINT1, CLIP1, CLK1, CLK2, CLK3,
CLK4, CLN3, CLNS1A, CLP1, CLTC, CLTCL1, CLUH, CNKSR2, CNKSR3, CNR1, CNR2, CNTF, COG2, COG3, COG4, COG7, COL1A1, COLGALT1, COLGALT2, COPA, COPB1, COPB2, COQ7, COQ9, CORO1A,
CORO2B, CORO7, COX10, COX15, COX4I1, COX5A, CPAP, CPEB1, CPS1, CPT1A, CPT1B, CPT2, CRAT, CREBBP, CRIPTO, CRK, CRKL, CRNKL1, CS, CSDE1, CSE1L, CSF2, CSF3, CSGALNACT1, CSGALNACT2,
CSK, CSNK1D, CSNK1E, CSNK1G2, CSNK2A1, CSNK2A2, CSNK2A3, CSNK2B, CST3, CTCF, CTH, CTIF, CTNNA2, CTNNB1, CTNNBIP1, CTNS, CTPS1, CTSB, CTSD, CTSV, CUL1, CUL3, CUL9, CX3CL1, CXCL12,
CYC1, CYCS, CYFIP1, CYLD, CYP1A1, CYP27B1, CYTH2, CYTH3, DAB1, DAB2, DAG1, DAGLB, DALRD3, DAP, DAPP1, DARS1, DAXX, DAZ1, DAZAP1, DAZL, DBH, DBN1, DBNL, DCAF1, DCAF10,
DCAF13, DCAF5, DCAF7, DCBLD2, DCC, DDB1, DDHD1, DDHD2, DDIT3, DDO, DDOST, DDX1, DDX11, DDX23, DDX25, DDX39B, DDX5, DEAF1, DECR1, DEF6, DENND2B, DEPTOR, DFFA, DGCR8, DGKD,
DGKH, DGKK, DGKZ, DHCR7, DHPS, DHTKD1, DHX8, DHX9, DIAPH1, DICER1, DLAT, DLC1, DLD, DLG1, DLGAP5, DLST, DMAP1, DMD, DMTN, DMWD, DNA2, DNAAF2, DNAI2, DNAJA1, DNAJA2,
DNAJA4, DNAJB1, DNAJB4, DNAJB5, DNAJC1, DNAJC2, DND1, DNM3, DNMBP, DNMT1, DNMT3A, DNMT3B, DNPH1, DOC2B, DOCK10, DOCK11, DOCK2, DOCK7, DOCK9, DOK1, DOK4, DOK5, DOK6, DOLPP1, DOT1L,
DPAGT1, DPYSL2, DRD1, DRD2, DRD3, DRD4, DRD5, DROSHA, DSCAM, DSTN, DTL, DUSP12, DUT, DVL1, DVL3, DYNC1H1, DYNC1I1, DYNC1I2, DYNC1LI1, DYRK1A, DYRK2, DZIP1, E2F4, ECD, ECH1,
ECHS1, ECI1, ECM1, ECPAS, ECT2, EDEM3, EDF1, EDN1, EDN3, EED, EEF1A1, EEF1B2, EEF1D, EEF1E1, EEF1G, EEF2, EEFSEC, EFL1, EGF, EGFR, EHHADH, EIF1AD, EIF2A, EIF2AK1, EIF2AK2,
EIF2AK3, EIF2AK4, EIF2B1, EIF2B3, EIF2B4, EIF2B5, EIF2D, EIF2S1, EIF2S2, EIF2S3, EIF3A, EIF3B, EIF3C, EIF3D, EIF3E, EIF3F, EIF3H, EIF3I, EIF3L, EIF3M, EIF4A3, EIF4E, EIF4E1B, EIF4E2, EIF4EBP1,
EIF4EBP2, EIF4G1, EIF4G2, EIF4G3, EIF4H, EIF5, EIF5A, EIF5A2, EIF5AL1, EIF5B, EIPR1, ELANE, ELAVL1, ELMO1, ELP1, ELP2, EML4, EML5, ENG, ENO1, ENOX2, ENPP1, ENTPD4, EP300, EPB41,
EPB41L1, EPB41L2, EPB41L3, EPB41L5, EPHB2, EPO, EPRS1, EPS15, EPS8, EPS8L2, ERBB2, ERBB3, ERBB4, ERCC3, ERCC4, ERCC8, ERLEC1, ERN1, ESPL1, ESPN, ESR1, ESR2, ETFDH, EVI5, EVI5L,
EVL, EXOC4, EXOSC10, EXT1, EXT2, EXTL3, EYA3, EZR, F10, F3, F7, FAAH, FABP1, FADD, FADS1, FADS2, FAF1, FANCC, FANCD2, FAR1, FARP1, FARP2, FARSA, FARSB, FASN,
FBP1, FBP2, FBXL5, FBXO31, FBXO7, FBXO9, FBXW11, FBXW2, FBXW5, FBXW7, FER, FERMT2, FES, FEZ1, FGD1, FGD2, FGD3, FGD4, FGD5, FGD6, FGF1, FGFR2, FH, FICD, FIG4,
FIGLA, FIGNL1, FKBP14, FKBP1A, FKBP1B, FKBP2, FKBP3, FKBP4, FKBP5, FKBP6, FKBP8, FLNA, FLNB, FLT1, FMN1, FN1, FNDC3A, FOXO1, FOXO3, FOXO4, FOXP3, FPGS, FRMD3, FRMD4A, FRMD5,
FRMD7, FRMD8, FRMPD4, FRRS1, FRS2, FSCB, FSCN2, FTMT, FURIN, FUT7, FUT8, FXR1, FYN, FYRD1, FZD10, FZD4, FZD7, FZR1, G6PC1, G6PD, GAA, GAB1, GAB2, GAB3, GABARAPL2,
GADD45A, GALNT1, GALNT2, GALNT3, GALNT5, GALNT7, GANAB, GAPDH, GAPDHS, GAPVD1, GARS1, GAS7, GATA2, GATA4, GBA2, GBE1, GBF1, GCGR, GCK, GCLC, GCN1, GDF2, GDF9, GEMIN2, GEMIN5,
GFM1, GFPT1, GFPT2, GGNBP2, GH1, GHR, GHRHR, GHRL, GHSR, GIMAP5, GIP, GIPC1, GIPR, GIT1, GIT2, GLA, GLCE, GLRX, GLRX2, GLS, GLYR1, GMIP, GNAO1, GNAS, GNB1,
GNB1L, GNB2, GNB3, GNB4, GNB5, GNE, GNG2, GNG4, GNPAT, GOLPH3, GOPC, GOT1, GOT2, GPAM, GPAT3, GPD1, GPHN, GPI, GPR55, GPR65, GPS1, GPT, GPX1, GPX2, GRB10,
GRB14, GRB2, GREM1, GRID2, GRIN2A, GRIN2C, GRIN3A, GRK1, GRK2, GSK3A, GSK3B, GSN, GSPT1, GSPT2, GSS, GSTM3, GSTO1, GTF2A2, GTF2H1, GTF2H4, GTF3C1, GTF3C2, GTF3C3, GTPBP4, GYG1,
GYG2, GYS1, GYS2, H1-6, H1-7, H2AX, H2AZ1, H3-3A, H3C1, H3C13, H4C16, HACD3, HACL1, HADHA, HADHB, HARS1, HASPIN, HBEGF, HBS1L, HCAR2, HCAR3, HCFC1, HCLS1, HDAC1, HDAC2,
HDAC4, HDAC6, HDLBP, HERC2, HERPUD2, HFE, HGS, HIBCH, HIF1A, HIP1, HIP1R, HIPK1, HIPK2, HIPK3, HIRA, HLCS, HMGB1, HMGB2, HMGCR, HMGCS1, HMGCS2, HMGXB4, HNF1A, HNF1B, HNF4A,
HNRNPD, HNRNPU, HOMER1, HOOK1, HOXA3, HP1BP3, HRAS, HRH1, HS2ST1, HS6ST2, HSD11B2, HSD17B4, HSF2, HSP90AA1, HSP90AB1, HSPA1L, HSPA2, HSPA4, HSPA4L, HSPA5, HSPA6, HSPA8, HSPH1, HTR2B, HTR6,
HTT, HUWE1, IAH1, IARS1, IBA57, ICMT, IDE, IDH1, IDH2, IDH3A, IDH3B, IFNG, IFT122, IFT172, IGBP1, IGF1, IGF1R, IGF2, IGF2BP3, IKBKB, IKBKG, IL10, IL12A, IL12RB1, IL12RB2,
IL13, IL16, IL1B, IL2, IL20, IL20RB, IL26, IL2RA, IL31RA, IL5, IL6, IL6R, IL6ST, IL7, ILK, IMPACT, ING1, INHBB, INPP5D, INPP5J, INPP5K, INPPL1, INS, INSR, INSRR,
IP6K1, IP6K2, IP6K3, IQGAP1, IQSEC1, IRAK1, IRAK3, IRGM, IRS1, IRS2, ISYNA1, ITCH, ITGA2, ITGA5, ITGA6, ITGB1BP1, ITGB3, ITGB4, ITIH1, ITSN1, ITSN2, JAK1, JAK2, JAK3, JARID2,
JMY, JUN, KALRN, KANK1, KARS1, KAT2A, KAT2B, KATNA1, KATNB1, KCTD13, KDM1A, KDM1B, KDR, KISS1R, KIT, KITLG, KLF5, KLHL10, KLHL20, KLHL41, KLK8, KMT2A, KNL1, KPNA6, KRAS,
KRIT1, L3MBTL1, LAMA5, LAMP1, LAMTOR2, LAMTOR5, LANCL2, LARGE1, LARS1, LATS1, LCAT, LCP1, LCT, LDLR, LDLRAP1, LEFTY2, LEMD3, LEP, LEPR, LHX1, LHX5, LIF, LIMA1, LIMK1, LIN28A,
LIPE, LLGL2, LMNA, LMTK1, LMTK2, LMTK3, LMX1A, LONP1, LPIN1, LRP1, LRP2, LRP5, LRP6, LRP8, LRPAP1, LRRC47, LRRK2, LSM14A, LSM14B, LTC4S, LYN, LYPD3, LYPLA1, LYPLA2, MACROH2A1,
MADD, MAF1, MAGT1, MALT1, MAMDC2, MAN1A2, MAN2A1, MAN2A2, MAN2B1, MAN2C1, MAP1B, MAP1LC3A, MAP1LC3B, MAP1LC3B2, MAP1LC3C, MAP2, MAP2K1, MAP2K5, MAP3K1, MAP3K10, MAP3K11, MAP3K12, MAP3K13, MAP3K14, MAP3K2,
MAP3K21, MAP3K3, MAP3K4, MAP3K6, MAP3K7, MAP3K9, MAP4, MAP4K1, MAP4K5, MAPK1, MAPK11, MAPK12, MAPK13, MAPK14, MAPK15, MAPK7, MAPK8, MAPK8IP1, MAPK8IP2, MAPK8IP3, MAPKAP1, MAPKBP1, MAPRE1, MAPT, MARS1,
MARS2, MAS1, MAST2, MAT2B, MATK, MAVS, MAX, MBNL1, MC1R, MC4R, MCCC1, MCF2, MCF2L, MCF2L2, MCM2, MDH2, MDM2, MDM4, MDN1, ME3, MECOM, MECR, MED1, MED12, MEN1,
METAP1, METAP2, METTL17, MFN2, MGAM, MGST1, MID1, MIER1, MIF, MIF4GD, MIOS, MKNK1, MKNK2, MKS1, MLH1, MLST8, MLXIP, MLXIPL, MLYCD, MMP3, MMS19, MNAT1, MOCS3, MOGS, MORC3,
MOV10, MOV10L1, MPP1, MPRIP, MRE11, MRPL17, MRPL28, MRPL47, MRPL49, MRPL58, MRPS12, MRPS15, MRPS5, MSH2, MSH6, MSN, MSTO1, MTA2, MTHFD1, MTHFR, MTIF2, MTOR, MTSS1, MTSS2, MUL1,
MUS81, MYBPC3, MYC, MYCBP2, MYH10, MYH11, MYH2, MYH3, MYH4, MYH6, MYH7, MYH9, MYLIP, MYLK2, MYO1E, MYO3A, MYO5A, MYO9B, N4BP1, NAA10, NAA15, NAA16, NADK, NAF1, NANOS3,
NANP, NAP1L1, NAP1L4, NAPEPLD, NARS1, NASP, NBN, NBR1, NCBP1, NCEH1, NCK1, NCK2, NCKIPSD, NCOA3, NCOA5, NCOA6, NCOR1, NDC1, NDEL1, NDNF, NDRG3, NDST1, NDUFA10, NDUFA2, NDUFA9,
NDUFAB1, NDUFAF1, NDUFAF3, NDUFB10, NDUFB9, NDUFS1, NDUFS2, NDUFS4, NDUFS7, NEB, NEBL, NECTIN1, NECTIN2, NEDD4, NEDD4L, NEDD9, NEFM, NEK1, NEK2, NEK3, NEK4, NEK6, NEK7, NEK9, NET1,
NEURL1, NF1, NF2, NFASC, NFATC3, NFKBIA, NFYC, NGEF, NGF, NGFR, NGLY1, NIBAN1, NIBAN2, NIPBL, NKIRAS2, NKX1-1, NKX2-1, NKX2-5, NKX2-6, NKX3-1, NLE1, NLK, NLRP12, NME9, NMT1,
NNT, NOL10, NOL8, NONO, NOP2, NOS2, NOS3, NOTCH1, NPC1, NPHP1, NPLOC4, NPR1, NPRL2, NPY5R, NR1H2, NR1H3, NR1H4, NR2F2, NR4A2, NR5A1, NRAS, NRG1, NSMAF, NT5E, NTN1,
NTRK3, NUAK2, NUB1, NUBP1, NUDC, NUDT5, NUMB, NUMBL, NUP133, NUP205, NUP43, NUP62, NUP85, NUP98, NUSAP1, NXF1, OBSCN, OCA2, OCRL, ODC1, OFD1, OGA, OGDH, OGDHL, OGT,
OLA1, ONECUT1, ONECUT2, OPHN1, OPRM1, OSBP, OSBPL7, OSBPL9, OSGIN1, OSGIN2, OSM, OTP, OVCA2, OXT, OXTR, P2RX7, P2RY12, P4HA1, P4HA2, P4HB, PA2G4, PABPC1, PABPC1L, PABPC4, PACSIN2,
PACSIN3, PAFAH1B1, PAFAH1B2, PAFAH1B3, PAICS, PAK1, PAK1IP1, PAK2, PAN2, PARD3, PARD6B, PARG, PARN, PARP1, PAX2, PAX5, PC, PCBP2, PCDH12, PCK2, PCM1, PCNT, PCSK4, PCSK9, PDCD10,
PDCD11, PDCD4, PDE3B, PDGFB, PDGFRA, PDGFRB, PDHA1, PDHB, PDHX, PDIA3, PDK1, PDK2, PDK3, PDLIM3, PDLIM5, PDPK1, PDPK2P, PDPR, PDX1, PEAK1, PEBP1, PEMT, PEX13, PEX14, PEX2,
PEX5, PEX6, PEX7, PFDN5, PFDN6, PFKFB1, PFKFB2, PFKL, PFKP, PFN2, PGD, PGF, PGLS, PGM2, PGM2L1, PGM3, PHAX, PHB1, PHB2, PHETA2, PHIP, PHKA1, PHKA2, PHKB, PHKG1,
PHKG2, PHLDA3, PI4KA, PI4KAP2, PI4KB, PICALM, PICK1, PIH1D1, PIK3C2A, PIK3C2B, PIK3C2G, PIK3C3, PIK3CA, PIK3CB, PIK3CD, PIK3CG, PIK3R1, PIK3R3, PIK3R4, PIM1, PIM2, PIN1, PINK1, PIP5K1C, PIWIL1,
PIWIL2, PKLR, PKM, PKN1, PLA2G12B, PLA2G15, PLA2G4B, PLA2G4D, PLA2G4F, PLCB1, PLCB2, PLCB4, PLCD1, PLCD3, PLCD4, PLCG1, PLCG2, PLCH1, PLCH2, PLD1, PLD2, PLEK, PLEK2, PLEKHA1, PLEKHA6,
PLEKHB1, PLEKHB2, PLEKHF2, PLEKHG1, PLEKHG2, PLEKHG3, PLEKHG4, PLEKHG4B, PLEKHG5, PLEKHH1, PLEKHM2, PLEKHO1, PLEKHO2, PLEKHS1, PLK1, PLK2, PLK4, PLPP1, PLPPR4, PLRG1, PLS1, PLS3, PLXNA3, PLXNB1, PLXNB2,
PML, PMM2, PNPLA2, PNPLA3, PNPLA6, POC1A, POC1B, PODXL, POFUT1, POLDIP3, POLG, POLR2A, POLR2D, POLR3B, POLR3C, POLR3F, POMGNT1, POMT1, POMT2, PON2, PON3, POPDC1, POT1, PPARA, PPARD,
PPARG, PPARGC1A, PPIP5K1, PPP1CA, PPP1CB, PPP1CC, PPP1R1A, PPP1R2, PPP1R2B, PPP1R2P1, PPP1R3A, PPP1R3B, PPP1R3C, PPP1R3D, PPP1R3E, PPP1R9B, PPP2CA, PPP2CB, PPP2R1A, PPP2R1B, PPP2R2A, PPP2R2B, PPP2R2C, PPP2R2D, PPP2R5C,
PPP3CA, PPP6R3, PPT1, PRDM16, PRDM4, PRDX2, PREX1, PREX2, PRKAA1, PRKAA2, PRKAB1, PRKAB2, PRKACA, PRKACB, PRKACG, PRKAG1, PRKAG2, PRKAG3, PRKAR1A, PRKAR1B, PRKAR2A, PRKAR2B, PRKCA, PRKCB, PRKCD,
PRKCE, PRKCG, PRKCI, PRKCQ, PRKCZ, PRKD1, PRKD2, PRKD3, PRKDC, PRKN, PRKRA, PRKX, PRL, PRMT5, PROX1, PRPF19, PRPF31, PRPF4, PRPF6, PRPS1L1, PRR5, PRR5L, PRRX1, PSD2, PSD4,
PSEN1, PSEN2, PSMA2, PSMA4, PSMA7, PSMB4, PSMB5, PSMC1, PSMC3, PSMC5, PSMD1, PSMD11, PSMD13, PSMD2, PSMD3, PSMD4, PSMD5, PSMD6, PSMD7, PSMD8, PSMD9, PSME1, PSME2, PSME3, PSMG1,
PSRC1, PTAFR, PTCH1, PTEN, PTGES3, PTK2, PTK2B, PTPA, PTPN11, PTPN2, PTPN21, PTPN3, PTPN4, PTPRA, PTPRF, PTPRG, PTPRM, PUM1, PWP1, PWP2, PXK, PXN, PYGB, PYGL, PYGM,
PYM1, QARS1, QKI, RAB11A, RAB1A, RAB24, RAB3A, RAB3GAP1, RAB3GAP2, RAB3IP, RAB6A, RAB6B, RAB6C, RAB7A, RAB8A, RABGAP1, RAC1, RAC2, RAC3, RACGAP1, RACK1, RAD18, RAD23A, RAD50, RAD52,
RALA, RALB, RALBP1, RALGAPA1, RALGAPA2, RALGAPB, RANBP3, RAP1A, RAP1B, RAP1GAP, RAP2A, RAPGEF1, RAPGEF2, RAPGEF3, RARA, RARS2, RASA1, RASA3, RASA4, RASGRF1, RASGRF2, RB1, RB1CC1, RBBP4, RBBP5,
RBBP7, RBL1, RBL2, RBM5, RBPMS, RDX, REC8, REL, RELA, RELN, RERG, REV1, RFC1, RFC3, RGS19, RGS9, RHEB, RHEBL1, RHOA, RHOB, RHOC, RHOH, RHOQ, RICTOR, RIOK1,
RIPK1, RNF11, RNF14, RNF168, RNF20, RNF31, RNF4, RNF40, RNF5, RNF6, RNF8, ROBO1, ROBO2, ROCK1, ROCK2, ROR2, RP2, RPA1, RPA2, RPGRIP1L, RPL12, RPL13, RPL15, RPL18, RPL18A,
RPL19, RPL23, RPL23A, RPL26, RPL28, RPL35, RPL36AL, RPL37A, RPL4, RPL5, RPL6, RPL7, RPL7A, RPL7L1, RPL9, RPLP2, RPRD1B, RPS13, RPS16, RPS17, RPS2, RPS3, RPS3A, RPS4X, RPS6,
RPS6KA1, RPS6KA2, RPS6KA3, RPS6KA6, RPS6KB1, RPS6KB2, RPS6KC1, RPS7, RPS9, RPSA, RPTOR, RRAD, RRAGA, RRAGB, RRAGC, RRAGD, RRAS, RRM1, RTEL1, RTF1, RTKN, RTKN2, RUBCN, RUVBL1, RUVBL2,
RXRA, SACM1L, SACS, SAMD4A, SARNP, SARS1, SART1, SBF1, SBK1, SCAI, SCAP, SCARB1, SCG2, SCIN, SCN2B, SCO1, SCO2, SCRIB, SCYL1, SDC4, SDCBP, SDHA, SDHAF2, SDHB, SDHC,
SEC13, SEC31A, SEC31B, SECISBP2, SEH1L, SEMA3A, SEMA3F, SEMA4D, SEMA4F, SEMA6A, SENP1, SEPSECS, SEPTIN12, SEPTIN2, SEPTIN9, SERBP1, SERPINB12, SERPINC1, SERPINE1, SERPINF1, SET, SETD2, SF1, SF3A1, SF3A3,
SF3B3, SFN, SFPQ, SFSWAP, SGK1, SGK2, SGPL1, SGSM1, SGSM2, SGSM3, SGTB, SH2B1, SH2B2, SH2D1A, SH3D19, SH3RF1, SHC1, SHH, SHMT2, SHPRH, SHROOM1, SHROOM2, SIGIRR, SIK2, SIN3A,
SIPA1, SIPA1L1, SIPA1L3, SIRT1, SIRT7, SIX5, SKA1, SKA2, SKAP1, SKAP2, SKIC8, SKIL, SLA2, SLC18A2, SLC24A2, SLC25A10, SLC25A13, SLC25A20, SLC25A3, SLC25A4, SLC25A5, SLC27A2, SLC27A4, SLC35B2, SLC35D1,
SLC6A1, SLC6A3, SLC7A1, SLC8A1, SLC9A1, SLIT1, SLIT2, SMAD1, SMAD2, SMAD3, SMAD4, SMAD7, SMAP1, SMAP2, SMARCA4, SMARCA5, SMARCC1, SMARCD1, SMARCD3, SMARCE1, SMC1A, SMC3, SMC6, SMG1, SMG5,
SMN1, SMPD1, SMPD3, SMPD4, SMPDL3A, SMPDL3B, SMU1, SND1, SNRNP200, SNRNP40, SNW1, SNX13, SNX17, SNX6, SOAT1, SOAT2, SOCS1, SOCS2, SOCS3, SOCS4, SOCS5, SOCS6, SOCS7, SOD1, SOD2,
SORBS1, SORBS3, SOS1, SOS2, SOX15, SOX17, SOX2, SPAG16, SPAG9, SPAST, SPATA13, SPG7, SPHK1, SPHK2, SPOCK3, SPRED1, SPRED2, SPRED3, SPTA1, SPTAN1, SPTB, SPTBN1, SPTBN2, SPTBN4, SPTBN5,
SQLE, SQSTM1, SRC, SRCIN1, SRD5A3, SREBF1, SRF, SRP14, SRP54, SRP9, SRPK1, SRPK2, SRPK3, SRRT, SRSF10, SRSF6, SSRP1, SST, SSTR5, STAT1, STAT3, STAT5A, STAT5B, STAT6, STK11,
STK16, STK38, STK4, STMN2, STMN3, STRADA, STRADB, STRBP, STRN, STT3A, STT3B, STUB1, STX12, STX16, STX1B, STX2, STX3, STX4, STX7, STXBP1, STXBP4, SUCLA2, SUCLG1, SUFU, SUMO1,
SUMO2, SUOX, SUPT16H, SUPT5H, SUPT6H, SUZ12, SYDE1, SYDE2, SYK, SYNCRIP, SYNJ1, SYNJ2, SYNPO, TAB1, TAB2, TAC1, TACR1, TAF1, TAF1L, TAF4, TAF5, TAF5L, TAF9, TAOK2, TAOK3,
TARBP2, TARDBP, TARS1, TARS2, TARS3, TBC1D1, TBC1D13, TBC1D16, TBC1D2, TBC1D22A, TBC1D22B, TBC1D24, TBC1D25, TBC1D2B, TBC1D30, TBC1D31, TBC1D5, TBC1D7, TBC1D8, TBC1D8B, TBC1D9, TBC1D9B, TBCE, TBK1, TBL1X,
TBL1XR1, TBL3, TBP, TCAP, TCERG1, TCF3, TCF7L2, TCP1, TDG, TDRD1, TDRD6, TECR, TEK, TELO2, TERF1, TERF2, TERF2IP, TERT, TFAM, TFG, TFRC, TGFA, TGFB1, TGFB3, TGFBR1,
TGFBR2, TGS1, THAP1, THBS1, THBS4, THOC3, THRA, TIAM1, TIAM2, TICAM1, TIMM9, TIMP1, TIMP3, TLE1, TLK1, TLK2, TLN1, TLN2, TM9SF1, TMEM67, TMEM74, TMEM94, TMSB10, TMSB4X, TMSB4Y,
TMX4, TNF, TNFAIP1, TNFAIP3, TNFRSF19, TNFRSF1B, TNFSF11, TNFSF12, TNIK, TNK1, TNK2, TNKS, TNKS2, TNRC6A, TNRC6B, TNRC6C, TNS3, TOM1L1, TOP1, TOP2B, TP53, TP53RK, TP53TG5, TP63, TP73,
TPCN1, TPCN2, TPI1, TPM1, TPPP, TPR, TPST1, TPST2, TPX2, TRADD, TRAF1, TRAF2, TRAF3IP2, TRAF4, TRAF5, TRAF6, TRAF7, TRAPPC4, TRDMT1, TRERF1, TRIB1, TRIB2, TRIB3, TRIM13, TRIM24,
TRIM28, TRIM37, TRIO, TRIOBP, TRIP10, TRIP13, TRMT6, TRMT61A, TRNAU1AP, TRPC4AP, TRPM7, TRRAP, TSC1, TSC2, TSG101, TSNAX, TSR1, TSSK6, TTC8, TTF2, TTI1, TTK, TTL, TTLL1, TTLL3,
TUB, TUBA1B, TUBA1C, TUBA4A, TUBB, TUBB4A, TUBB4B, TUBE1, TUBG1, TUBG2, TUFM, TULP4, TXNDC2, TXNDC8, TXNL1, TYK2, UACA, UAP1, UBC, UBE2A, UBE2B, UBE2C, UBE2D2, UBE2D3, UBE2G2,
UBE2I, UBE2K, UBE2L3, UBE2N, UBE2S, UBE2V1, UBE2V2, UBE3A, UBE4A, UBE4B, UBQLN1, UBR1, UBR2, UBR3, UBR5, UBXN1, UCHL3, UCHL5, UCN, UCN3, UFD1, UGGT1, UGP2, UHMK1, UHRF2,
ULK1, ULK2, UNC13B, UPF1, UPF2, UQCR10, UQCR11, UQCRB, UQCRC1, UQCRC2, UQCRFS1, UQCRH, UROS, USF1, USF2, USP10, USP11, USP13, USP14, USP16, USP24, USP25, USP28, USP33, USP4,
USP44, USP45, USP47, USP5, USP6NL, USP7, USP9X, UTP20, VANGL2, VARS1, VASH1, VASH2, VAV1, VAV2, VAV3, VCL, VCP, VDR, VEGFA, VEGFB, VEGFC, VEPH1, VHL, VIL1, VILL,
VKORC1, VLDLR, VPS11, VPS16, VPS28, VPS39, VPS41, VPS4A, VPS4B, VRK1, VRK2, VRK3, VSIG2, WAS, WASF1, WASF2, WASL, WBP2NL, WDHD1, WDR1, WDR11, WDR12, WDR3, WDR33, WDR4,
WDR48, WDR5, WDR59, WDR5B, WDR6, WDR7, WDR70, WDR77, WDTC1, WIPI1, WIPI2, WNT1, WNT11, WNT2, WNT3A, WNT5A, WNT6, WNT7B, WNT9A, WRAP73, WT1, WWC1, WWP2, XAB2, XPO1,
XPO5, XRCC5, XRN2, XYLT1, XYLT2, YBX1, YBX2, YEATS4, YES1, YME1L1, YOD1, YWHAB, YWHAE, YWHAG, YWHAH, YWHAQ, YWHAZ, ZAN, ZAP70, ZEB2, ZER1, ZFYVE9, ZMIZ1, ZNF106, ZNF148,
ZNF354A, ZSCAN26, ZZEF1
